# Nuclear Membrane (GO:0031965)

Organism: Homo sapiens
Source: Enrichr library GO Cellular Component 2026
Set type: genes annotated to a Gene Ontology cellular component
Resource: http://www.geneontology.org/

Genes (189):
NUP50, LMNA, TAF3, PSEN1, TMX4, SYNE3, TMEM97, TBC1D20, CEMIP, TMEM120B, CENPV, NUP35, SMOX, EPC1, TMEM201, SUMO1, ZBED1, HPN, HMGA1, PML, CLMN, LTC4S, TNKS, NR4A1, MAD1L1,
REPIN1, NRM, PTGS2, DHX37, CTDNEP1, SETBP1, ALOX5, SYNE2, NUP205, MYORG, NUP133, PAK5, NUP42, SPATA46, RANGAP1, HUWE1, DTX2, TERB2, TMC8, OSBPL3, NSMF, MX1, DNAJB12, TMEM38A, BCL2,
MYO6, EMD, DMPK, SIRT1, ANXA4, EBP, C9orf72, FZR1, DUX4, CDK4, CERS2, BRIP1, CASC3, SUN5, LYPLA1, AK9, TXLNG, PHF11, ATP1B4, TERB1, SUN1, IPO5, SCRN1, CPNE1, TMEM168,
WTAP, TM7SF2, ZNF383, ZC3HC1, ZNF224, CNEP1R1, LBR, MRTFA, ITPRIP, ENO1, NUP98, SLC30A1, LMNB1, DPY19L2, MINDY3, TOR1AIP1, KPNA2, NUTF2, RTEL1, PHF20, NUP155, SMAD1, CBX3, SPAST, OSBPL7,
TMEM53, SUN2, SDCBP, SLC75A1, TNRC18, ADRA1A, HABP4, MATR3, TMEM38B, SYNE4, CUEDC2, ALOX5AP, RANBP2, CCND2, DHCR7, ADRA1B, GTF3C3, LPIN1, RETSAT, AKAP6, GNAQ, GCHFR, PLPP6, SYNE1, ITPR3,
NOS1AP, PSEN2, TMPO, TFDP3, MAD2L1BP, RNF6, TET1, TMEM147, GUCY2D, NRXN1, TPR, MACO1, OSBPL6, PAK1, NUP153, RBMX2, GCH1, TRAPPC2B, INPP4A, FAM209B, TMC6, NUP93, AAAS, UNC50, LEMD3,
DUSP2, AHCTF1, LEMD2, TOR1A, SMPD4, KASH5, FAM169A, GUCY2F, LMNB2, GLE1, PRICKLE1, NUP107, AQP1, ARL6IP6, CLK1, DISP3, FAM209A, DNAJB2, KPNB1, SMAD3, KDR, GRK5, KLHDC2, SEPHS1, TMEM43,
IFI27, POM121, TMEM18, GHRHR, MCM3AP, NDC1, TRIM27, MAJIN, ATP11B, UGT2B28, RIF1, NUP62, ZNF354C, PLRG1
